Organism: Homo sapiens
Source: miEAA, NPInter precursor

microRNAs (1):
hsa-mir-30c-1

microRNA set: RPL32
